# developmental and epileptic encephalopathy 84

Organism: Rattus norvegicus
Source: Alliance of Genome Resources disease annotations
Evidence codes: IEA electronic annotation

A developmental and epileptic encephalopathy characterized by onset in the first months or years of life of refractory seizures, severely impaired global development, impaired intellectual development, absent speech, and inability to walk that has material basis in homozygous or compound heterozygous mutation in the UGDH gene on chromosome 4p14.

Associated genes (1):
- Ugdh (UDP-glucose 6-dehydrogenase): implicated via orthology, IEA based on UGDH (Hsa)

Identifier: DOID:0112219
Synonyms: DEE84; early infantile epileptic encephalopathy 84; EIEE84; Jamuar syndrome; UGDH-RELATED CONDITION
Parent terms: is a early infantile epileptic encephalopathy; is a autosomal recessive disease; is a developmental and epileptic encephalopathy
